Organism: Homo sapiens
Source: Harmonizome dataset TargetScan Predicted Conserved microRNA Targets
Set type: microRNA
Association: target gene-microRNA associations predicted using conserved miRNA seed sequences
Measurement: association by computational motif search

Genes (325):
ORAI1, NALF2, HIVEP1, YTHDC1, BRWD1, SORCS3, PFDN5, TSEN54, DPYSL3, PAPLN, RPA2, PI16, L1CAM, COL11A1, CCDC71L, SH2D3C, ZSCAN30, NRSN2, POLDIP3, HMG20A, PPP5C, TRADD, LSM12, ANKRD54, DPY19L1,
MSX2, KDM2A, SLC6A6, TMEM101, MTNR1B, CNPPD1, KDM6B, KIRREL1, GATAD2B, PHC2, DCAF11, ALDH1A2, RAB11FIP4, CARM1, GGA2, FAM131A, SLC39A1, GET3, PXN, HBP1, NEURL1, TOX4, SUDS3, KMT2D, PPP1R18,
EPHB4, GPR153, EYA3, TOMM40, ZNRF1, CHST1, TPM3, SBNO2, SBNO1, IER5, GADD45B, SEC22B, VDR, PARM1, LRRC4, EFNA3, MAZ, FZD9, GATA2, PLEKHO2, UBTF, ADIPOR2, DYNC1LI2, STAG2, AKT2,
FIBCD1, SSH2, ATOSB, NEURL1B, PLEKHM2, LINC02872, CASQ1, SMAD7, RGS14, ZNF532, NCDN, CLN6, GDE1, FAM221B, HELZ, PIK3R1, SZRD1, SYT12, GNAI3, DAG1, ARHGEF6, RBMS3, ABCA1, RGL2, SLC25A27,
SP7, FADS1, STIP1, OVCA2, CELSR2, SUMF1, USP12, ERI3, ALKBH5, EP300, GANAB, STRN3, OAF, BRD2, PDP1, CDS2, GSE1, B4GALNT1, PODNL1, SOWAHA, BICDL2, ELMOD3, RIMS4, SHC4, OLA1,
NCKIPSD, MMP24, KMT2C, ISG20L2, UBL4A, SPHK2, MINK1, CALM3, IGF2BP1, GRIPAP1, OPN1MW, GALT, UBALD1, MFNG, VSIR, ERC1, ATOH8, FGA, KIF1C, DND1, TEAD3, NDFIP1, KLHL29, FOXP4, CREBZF,
CCDC184, OTUB1, MEX3A, KLF12, DPP3, ZFP36, LHPP, PLEKHA6, HTRA2, FOSL2, DESI2, CAD, PBX2, MAP1A, ADAMTS5, CSNK1D, SMIM12, PDRG1, ADRA1B, CSMD2, HDGF, PKP3, YIPF2, MED29, EFNA1,
SETD1A, ZNF576, ACTN4, SMG5, PHLDB2, MYH10, ZFHX3, ZBTB7B, PACS1, POU6F1, AGAP2, DUSP16, CYB5D1, GRB7, EPOP, CCT3, PRRC2B, HIC2, TSC22D3, DYRK1B, COL2A1, FKBP8, AUP1, NAA50, TAOK2,
DRAM1, LDB1, PHF13, CARHSP1, HIPK2, KIF3B, CAVIN1, STC2, RNF44, AMER1, OTUD5, TSPAN33, DNAJC18, UBE2Z, NKIRAS2, ACVR1C, CACUL1, CSDC2, SREBF2, PHLDB3, EMX1, CALN1, GSK3A, AJAP1, EMP1,
KIF19, MAN2A2, COL11A2, RAB5B, ARL8A, LIF, RFFL, PRRT1, LRFN1, RHPN1, FAM110A, WIZ, KCNIP2, FAM120C, ANKRD52, TMBIM6, ANKRD13B, SEMA4G, MTMR3, MDGA1, DAGLA, IQSEC2, CA7, RAB5C, VPS37D,
MRTFA, OTP, ATP11A, TRAF4, AK2, CLUH, TMEM107, C2CD2L, PPP6R1, AKT1S1, ST7L, FCHSD1, FAM76A, FOXJ1, LHX6, SCML4, SCRT2, ZNF385A, ATXN7L3, PTPA, PLPP3, IL22RA1, PSD, PSME3IP1, WDTC1,
BEAN1, CACNG7, NAT9, ZNF609, PPM1E, FAM131B, TLN2, TRABD2B, FMNL3, RXRB, SCN1B, KCNAB2, ZBTB47, PLPPR2, ABAT, TTBK1, MARK2, SH3TC2, RASL10B, GALNT10, BAHD1, STEAP4, RPRD1B, DPYSL5, BAZ2A,
RORA, ELAVL3, SAMD4B, LHFPL4, TMEM178B, CREB1, FZD4, BMPR1B, NSMF, MEF2C, NFIB, SYNGAP1, PITPNM3, MID2, POU2F1, DNAL1, ARFGEF3, BTG1, CYB561D1, IFFO2, IL17RD, SHROOM4, SLC24A4, KIF21B, WASF2

Gene set: hsa-miR-1913
microRNA 1913. microRNAs (miRNAs) are short (20-24 nt) non-coding RNAs that are involved in post-transcriptional regulation of gene expression in multicellular organisms by affecting both the stability and translation of mRNAs. miRNAs are transcribed by RNA polymerase II as part of capped and polyadenylated primary transcripts (pri-miRNAs) that can be either protein-coding or non-coding. The primary transcript is cleaved by the Drosha ribonuclease III enzyme to produce an approximately 70-nt stem-loop precursor miRNA (pre-miRNA), which is further cleaved by the cytoplasmic Dicer ribonuclease to generate the mature miRNA and antisense miRNA star (miRNA*) products. The mature miRNA is incorporated into a RNA-induced silencing complex (RISC), which recognizes target mRNAs through imperfect base pairing with the miRNA and most commonly results in translational inhibition or destabilization of the target mRNA. The RefSeq represents the predicted microRNA stem-loop. [provided by RefSeq, Sep 2009] (NCBI Entrez Gene Database, 100302141)
Link: http://www.targetscan.org/cgi-bin/targetscan/vert_70/targetscan.cgi?mirg=hsa-miR-1913
